Organism: Homo sapiens
Source: CellMarker 2.0
Tissue: Lymph
Condition: NorFollicular lymphoma tumormal

Marker genes (2):
- CD19 (CD19 molecule): experiment (PMID 31028278)
- CD27 (CD27 molecule): experiment (PMID 31028278)

Cell type: Memory B cell, Lymph, NorFollicular lymphoma tumormal
Cell Ontology: CL:0000787
Papers: CXCR5 + CD8 + T cells are a distinct functional subset with an antitumor activity. Leukemia 2019 (PMID 31028278)
